# GO0051893 regulation of focal adhesion assembly

Organism: Homo sapiens
Source: miEAA, miRWalk GO mature

microRNAs (24):
- hsa-let-7a-5p
- hsa-let-7b-5p
- hsa-let-7c-5p
- hsa-let-7e-5p
- hsa-miR-124-3p
- hsa-miR-125a-5p
- hsa-miR-138-5p
- hsa-miR-146a-5p
- hsa-miR-148b-3p
- hsa-miR-155-5p
- hsa-miR-16-5p
- hsa-miR-192-5p
- hsa-miR-193a-3p
- hsa-miR-21-5p
- hsa-miR-215-5p
- hsa-miR-222-3p
- hsa-miR-296-3p
- hsa-miR-30d-5p
- hsa-miR-335-5p
- hsa-miR-584-5p
- hsa-miR-615-3p
- hsa-miR-7-5p
- hsa-mir-877
- hsa-miR-92a-3p
